high-affinity lysine transmembrane transporter activity
Homo sapiens, Gene Ontology annotations

Enables the transfer of lysine from one side of a membrane to the other. In high-affinity transport the transporter is able to bind the solute even if it is only present at very low concentrations.

Identifier: GO:0005292
Synonyms: high affinity lysine transmembrane transporter activity
Parent terms: is a high-affinity basic amino acid transmembrane transporter activity; is a L-lysine transmembrane transporter activity
Aspect: molecular function
Evidence codes: IBA biological aspect of ancestor; IDA direct assay

Genes annotated directly (1):
- SLC25A29 (solute carrier family 25 member 29): enables, IDA PMID:24652292; IBA
